# Id2 (inhibitor of DNA binding 2)

Organism: Mus musculus
Source: TFLink, small- and large-scale evidence

Targets (12):
Alpl, Bglap2, Ccna2, Col1a2, Il10, Lipe, Runx2, Spi1, Tcf3, Tcf7l1, Tpt1, Zbtb16
